Organism: Mus musculus
Source: Mouse Genome Informatics, Mammalian Phenotype annotations of single-gene genotypes

Genes whose perturbation gives this phenotype (3):
- Ncoa2 (nuclear receptor coactivator 2): Ncoa2<tm1.2Ipc>/Ncoa2<tm1.2Ipc> PMID:12138202
- Esr1 (estrogen receptor 1 (alpha)): Esr1<tm1.1Mma>/Esr1<tm1.1Mma> PMID:10976058
- Lgr4 (leucine-rich repeat-containing G protein-coupled receptor 4): Lgr4<Gt(pGT0TMpfs)1Wcs>/Lgr4<Gt(pGT0TMpfs)1Wcs> PMID:16406039

Further genes annotated to more specific terms (5):
Aqp1 Ca2 E2f5 Nr0b1 Slc9a3

Phenotype: abnormal rete testis morphology
any structural anomaly of the network of canals at the termination of the straight tubules in the mediastinum testis
Identifier: MP:0006416
Synonyms: abnormal Haller rete; abnormal rete halleri
Parent terms: is a abnormal testis morphology
Child terms with annotated genes: rete testis obstruction (2); dilated rete testis (6)
